# ubiquitin binding (GO:0043130)

Organism: Caenorhabditis elegans
Source: WormEnrichr library GO Molecular Function AutoRIF
Set type: genes linked to the term through PubMed papers that mention both

Genes (120):
fbxb-3 rnf-113 skn-1 C25G6.3 ins-18 pha-1 ulp-1 ced-9 ced-10 cul-3 abi-1 fbf-2 rab-5 prmt-1 lin-45 cdc-48.2 let-363 rad-23 ebax-1 blmp-1 pat-4 dpy-23 ubxn-2 rabx-5 hmr-1
unc-94 ubxn-3 lin-23 mec-2 lgg-2 rab-7 rad-51 rpm-1 dlk-1 lig-4 rfl-1 dre-1 hmp-2 gsp-3 ina-1 gei-17 unc-97 figl-1 cul-1 cul-4 ced-3 snb-1 skp-1 ubc-9 hsp-90
odr-8 lagr-1 unc-52 rme-6 rnf-1 mbk-2 mei-2 unc-5 bec-1 cki-1 tbx-2 mec-15 atg-16.2 egl-1 fsn-1 smo-1 daf-12 klp-19 fbf-1 glr-1 pdr-1 sao-1 rfs-1 glo-4 pmk-3
hyl-2 gld-1 ned-8 ykt-6 sup-37 bub-1 lin-29 sli-1 mpk-1 F46C5.9 rpn-10 hyl-1 skpt-1 lin-12 sun-1 sup-35 lin-35 ulp-4 lgg-1 cdc-48.1 fcd-2 sup-36 brc-1 ulp-2 brd-1
ced-1 lin-18 vps-39 atg-13 fem-1 dkf-1 fem-3 cand-1 hmgs-1 hlh-30 ubc-18 epg-7 cul-2 elt-2 mel-26 hecd-1 mei-1 ari-1.1 pha-4 daf-16
